Phenotype: female mating behavior
Species: Danio rerio
Database: ZFIN single-gene phenotypes, by affected structure or process
Description: The specific behavior of a female organism that is associated with reproduction.
Identifier: GO:0060180
Parent terms: is a mating behavior
Aspect: biological process

Genes whose perturbation gives this phenotype (4):
- amh (anti-Mullerian hormone): (decreased occurrence) amh<umo17/umo17> ZDB-PUB-200804-6
- cyp11c1 (cytochrome P450, family 11, subfamily C, polypeptide 1): (process efficacy) cyp11c1<ihb284/ihb284> (AB) ZDB-PUB-200403-205
- pgrmc1 (progesterone receptor membrane component 1): (process quality) pgrmc1<ecu4/ecu4> ZDB-PUB-181016-9
- tshba (thyroid stimulating hormone subunit beta a): (decreased duration) tshba<ihb570/ihb570> (AB) ZDB-PUB-210828-23; (decreased frequency) tshba<ihb570/ihb570> (AB) ZDB-PUB-210828-23
